Organism: Homo sapiens
Source: miEAA, miRWalk GO mature

microRNAs (22):
hsa-let-7f-5p hsa-miR-1-3p hsa-miR-106b-3p hsa-miR-10b-5p hsa-miR-17-5p hsa-miR-197-3p hsa-miR-19b-3p hsa-miR-206 hsa-miR-20a-5p hsa-miR-23a-3p hsa-miR-23b-3p hsa-miR-26a-5p hsa-miR-26b-5p hsa-miR-320a-3p hsa-miR-324-5p hsa-miR-342-3p hsa-miR-484 hsa-miR-505-3p hsa-miR-615-3p hsa-miR-877-5p hsa-miR-92b-3p hsa-miR-99a-5p

microRNA set: GO0007512 adult heart development
